Gene set: regulation of DNA repair (GO:0006282)
Species: Caenorhabditis elegans
Database: WormEnrichr library GO Biological Process GeneRIF
Set type: genes linked to the term through PubMed papers that mention both

Genes (44):
- apn-1 (Apurinic-apyrimidinic endonuclease)
- atm-1 (Serine/threonine-protein kinase ATM)
- bec-1 (Beclin homolog)
- bub-3 (Mitotic checkpoint protein bub-3)
- cep-1 (Transcription factor cep-1)
- com-1 (DNA endonuclease activator Ctp1 C-terminal domain-containing protein)
- daf-16 (Forkhead box protein O)
- dna-2 (DNA replication ATP-dependent helicase/nuclease DNA2)
- dpy-26 (Condensin complex subunit dpy-26)
- dpy-27 (Chromosome condensation protein dpy-27)
- dpy-28 (Condensin complex subunit 1)
- egl-27 (Egg-laying defective protein 27;GATA-type domain-containing protein)
- ehs-1 (Eps15 (endocytosis protein) Homologous Sequence)
- exo-3 (DNA-(apurinic or apyrimidinic site) endonuclease;exodeoxyribonuclease III)
- fcd-2 (FANCD2)
- fncm-1 (FANCM (Fanconi anemia complex component M) homolog)
- fzy-1 (WD repeat-containing protein fzy-1)
- ham-3 (SWI/SNF chromatin-remodeling accessory subunit 1)
- helq-1 (Helicase POLQ-like)
- him-6 (RecQ-like DNA helicase blm-1)
- jmjd-1.1 (JmjC domain-containing protein)
- jmjd-5 (JmjC domain-containing protein 5;N-acetyltransferase domain-containing protein)
- lem-3 (Ankyrin repeat and LEM domain-containing protein 1 homolog)
- let-418 (Protein let-418)
- mus-81 (Crossover junction endonuclease MUS81)
- nth-1 (Endonuclease III homolog)
- otub-1 (Ubiquitin thioesterase otubain-like)
- png-1 (Peptide-N(4)-(N-acetyl-beta-glucosaminyl)asparagine amidase)
- polh-1 (DNA polymerase eta)
- polk-1 (DNA polymerase kappa)
- rad-23 (UV excision repair protein RAD23)
- rad-51 (DNA repair protein RAD51 homolog)
- rfs-1 (RAD51-like protein 1)
- rtel-1 (Regulator of telomere elongation helicase 1 homolog)
- san-1 (BUB1 N-terminal domain-containing protein)
- set-2 (Histone-lysine N-methyltransferase set-2)
- skn-1 (BZIP domain-containing protein;Protein skinhead-1)
- slx-1 (Structure-specific endonuclease subunit SLX1 homolog)
- smcl-1 (Structural maintenance of chromosomes-like protein 1)
- spr-5 (Lysine-specific histone demethylase 1)
- swsn-2.2 (SWI/SNF chromatin-remodeling accessory subunit 2)
- ufd-2 (Ubiquitin conjugation factor E4 ufd-2)
- wrn-1 (ATP-dependent helicase wrn-1)
- xpa-1 (XPA C-terminal domain-containing protein)
